Relations of Homo sapiens CTSE in MSigDB transcription factor motif sets, through Pathway Commons

CTSE has its expression controlled by GATA1; GATA6.